fatty acid elongase complex (GO:0009923)
Homo sapiens, miEAA, GO Annotations indirect mature

microRNAs (156):
hsa-miR-7705, hsa-miR-204-5p, hsa-miR-616-5p, hsa-miR-5698, hsa-miR-373-5p, hsa-miR-1292-3p, hsa-miR-30a-3p, hsa-miR-450b-5p, hsa-miR-5010-3p, hsa-miR-4474-3p, hsa-miR-30e-3p, hsa-miR-6860, hsa-miR-561-3p, hsa-miR-1307-3p, hsa-miR-542-3p, hsa-miR-1288-5p, hsa-miR-142-5p, hsa-miR-147a, hsa-miR-510-3p, hsa-miR-6720-5p, hsa-miR-6511a-5p, hsa-miR-155-5p, hsa-miR-30b-3p, hsa-miR-3117-5p, hsa-miR-6501-3p,
hsa-miR-744-3p, hsa-miR-381-3p, hsa-miR-4466, hsa-miR-6799-5p, hsa-miR-222-5p, hsa-miR-612, hsa-miR-6511b-5p, hsa-miR-4434, hsa-miR-199b-3p, hsa-miR-129-5p, hsa-miR-4793-3p, hsa-miR-548at-5p, hsa-miR-4280, hsa-miR-4516, hsa-miR-6867-5p, hsa-miR-518a-5p, hsa-miR-191-5p, hsa-miR-1285-3p, hsa-miR-6134, hsa-miR-661, hsa-miR-5186, hsa-miR-6516-5p, hsa-miR-149-3p, hsa-miR-205-3p, hsa-miR-340-3p,
hsa-miR-6883-5p, hsa-miR-6741-3p, hsa-miR-6818-5p, hsa-miR-936, hsa-miR-6780a-5p, hsa-miR-4684-5p, hsa-miR-29a-5p, hsa-miR-4771, hsa-miR-6788-5p, hsa-miR-548aw, hsa-miR-4423-5p, hsa-miR-3163, hsa-miR-615-3p, hsa-miR-6785-5p, hsa-miR-4284, hsa-miR-3689c, hsa-miR-887-5p, hsa-miR-6512-3p, hsa-miR-5692a, hsa-miR-451b, hsa-miR-6779-5p, hsa-miR-3680-3p, hsa-miR-527, hsa-miR-1915-3p, hsa-miR-5703,
hsa-miR-199a-3p, hsa-miR-6807-5p, hsa-miR-26a-5p, hsa-miR-3714, hsa-miR-211-5p, hsa-miR-4252, hsa-miR-557, hsa-miR-939-3p, hsa-miR-1910-3p, hsa-miR-7977, hsa-miR-766-3p, hsa-miR-633, hsa-miR-6764-5p, hsa-miR-598-5p, hsa-miR-4638-5p, hsa-miR-6840-3p, hsa-miR-1227-3p, hsa-miR-335-5p, hsa-miR-7106-5p, hsa-miR-383-3p, hsa-miR-92a-3p, hsa-miR-4772-3p, hsa-miR-7703, hsa-miR-5189-5p, hsa-miR-3129-5p,
hsa-miR-675-5p, hsa-miR-2113, hsa-miR-30c-2-3p, hsa-miR-103b, hsa-miR-509-3-5p, hsa-miR-494-3p, hsa-miR-541-5p, hsa-miR-6880-5p, hsa-miR-4494, hsa-miR-3160-3p, hsa-miR-367-5p, hsa-miR-196a-3p, hsa-miR-4537, hsa-miR-5590-3p, hsa-miR-1247-3p, hsa-miR-6501-5p, hsa-miR-4728-5p, hsa-miR-142-3p, hsa-miR-4726-3p, hsa-miR-30c-1-3p, hsa-miR-8063, hsa-miR-4698, hsa-miR-6851-5p, hsa-miR-3689a-3p, hsa-miR-1972,
hsa-miR-106b-5p, hsa-miR-3689d, hsa-miR-1304-3p, hsa-miR-24-3p, hsa-miR-6811-5p, hsa-miR-371b-5p, hsa-miR-4531, hsa-miR-1205, hsa-miR-218-5p, hsa-miR-4418, hsa-miR-1273h-5p, hsa-miR-6827-3p, hsa-miR-548an, hsa-miR-3614-5p, hsa-miR-6849-3p, hsa-miR-455-3p, hsa-miR-3120-3p, hsa-miR-508-5p, hsa-miR-1267, hsa-miR-3187-5p, hsa-miR-507, hsa-miR-6499-3p, hsa-miR-548c-3p, hsa-miR-509-5p, hsa-miR-30d-3p,
hsa-miR-3689b-3p, hsa-miR-7847-3p, hsa-miR-6771-3p, hsa-miR-7108-5p, hsa-miR-874-3p, hsa-miR-382-3p
